kcnd3
Homo sapiens, Harmonizome dataset GeneRIF Biological Term Annotations

potassium channel, voltage gated Shal related subfamily D, member 3. Voltage-gated potassium (Kv) channels represent the most complex class of voltage-gated ion channels from both functional and structural standpoints. Their diverse functions include regulating neurotransmitter release, heart rate, insulin secretion, neuronal excitability, epithelial electrolyte transport, smooth muscle contraction, and cell volume. Four sequence-related potassium channel genes - shaker, shaw, shab, and shal - have been identified in Drosophila, and each has been shown to have human homolog(s). This gene encodes a member of the potassium channel, voltage-gated, shal-related subfamily, members of which form voltage-activated A-type potassium ion channels and are prominent in the repolarization phase of the action potential. This member includes two isoforms with different sizes, which are encoded by alternatively spliced transcript variants of this gene. [provided by RefSeq, Jul 2008] (NCBI Entrez Gene Database, 3752)

Set type: biological term
Association: gene-biological term associations from literature-supported statements describing functions of genes
Measurement: association by literature curation

Genes (3):
- KCND2 (potassium voltage-gated channel subfamily D member 2)
- KCND3 (potassium voltage-gated channel subfamily D member 3)
- SCN5A (sodium voltage-gated channel alpha subunit 5)
